# positive regulation of endothelial cell migration (GO:0010595)

Organism: Mus musculus
Source: miEAA, GO Annotations mature

microRNAs (1):
- mmu-miR-24-3p
